Organism: Mus musculus
Source: miEAA, GO Annotations indirect mature

microRNAs (51):
mmu-miR-5098, mmu-miR-675-3p, mmu-let-7e-5p, mmu-miR-669h-3p, mmu-miR-126a-3p, mmu-miR-297a-5p, mmu-miR-466d-5p, mmu-miR-3100-3p, mmu-miR-7231-3p, mmu-miR-694, mmu-miR-301b-3p, mmu-miR-3061-3p, mmu-miR-511-3p, mmu-miR-466i-5p, mmu-miR-297c-5p, mmu-miR-448-3p, mmu-miR-1948-3p, mmu-let-7i-5p, mmu-miR-20a-5p, mmu-miR-669j, mmu-miR-466k, mmu-miR-92a-3p, mmu-miR-125b-1-3p, mmu-miR-19b-3p, mmu-miR-1187,
mmu-miR-9-5p, mmu-miR-297b-5p, mmu-miR-129-5p, mmu-miR-133a-3p, mmu-miR-7116-3p, mmu-miR-466e-5p, mmu-miR-29b-1-5p, mmu-miR-758-3p, mmu-miR-466a-5p, mmu-miR-29a-3p, mmu-miR-203-3p, mmu-miR-466p-5p, mmu-miR-686, mmu-miR-29b-3p, mmu-miR-1198-5p, mmu-miR-409-5p, mmu-miR-669i, mmu-miR-6951-3p, mmu-miR-1a-3p, mmu-miR-466l-5p, mmu-miR-124-3p, mmu-miR-669k-3p, mmu-miR-150-5p, mmu-miR-542-3p, mmu-miR-181b-5p,
mmu-miR-1191a

microRNA set: skin morphogenesis (GO:0043589)
